Gene set: Ulnar Deviation
Species: Homo sapiens
Database: Harmonizome dataset DisGeNET Gene-Phenotype Associations
Link: https://www.disgenet.org/browser/0/1/0/C1844891
Set type: phenotype
Association: gene-phenotype associations curated from genetic association studies
Measurement: genetic association by data aggregation from genome-wide association and other genetic association studies

Genes (51):
- DACT1 (dishevelled binding antagonist of beta catenin 1)
- FLNA (filamin A)
- RAB3GAP1 (RAB3 GTPase activating protein catalytic subunit 1)
- ADGRG6 (adhesion G protein-coupled receptor G6)
- TGDS (TDP-glucose 4,6-dehydratase)
- RAB3GAP2 (RAB3 GTPase activating non-catalytic protein subunit 2)
- PEX1 (peroxisomal biogenesis factor 1)
- ASXL1 (ASXL transcriptional regulator 1)
- MYBPC1 (myosin binding protein C1)
- TBX22 (T-box transcription factor 22)
- MAFB (MAF bZIP transcription factor B)
- CRKL (CRK like proto-oncogene, adaptor protein)
- GDF5 (growth differentiation factor 5)
- SHOX (SHOX homeobox)
- TRPS1 (transcriptional repressor GATA binding 1)
- TNNI2 (troponin I2, fast skeletal type)
- BCR (BCR activator of RhoGEF and GTPase)
- PIEZO2 (piezo type mechanosensitive ion channel component 2)
- MUSK (muscle associated receptor tyrosine kinase)
- MYMK (myomaker, myoblast fusion factor)
- FBN2 (fibrillin 2)
- CILK1 (ciliogenesis associated kinase 1)
- FLNB (filamin B)
- CD96 (CD96 molecule)
- SALL1 (spalt like transcription factor 1)
- HOXD13 (homeobox D13)
- DHCR7 (7-dehydrocholesterol reductase)
- LBR (lamin B receptor)
- HOXA13 (homeobox A13)
- WNT7A (Wnt family member 7A)
- ASXL3 (ASXL transcriptional regulator 3)
- LIFR (LIF receptor subunit alpha)
- MAP3K7 (mitogen-activated protein kinase kinase kinase 7)
- AFG2A (AAA ATPase AFG2A)
- MAPK1 (mitogen-activated protein kinase 1)
- BMP2 (bone morphogenetic protein 2)
- PAX3 (paired box 3)
- BMPR1B (bone morphogenetic protein receptor type 1B)
- TNNT3 (troponin T3, fast skeletal type)
- ALG9 (ALG9 alpha-1,2-mannosyltransferase)
- NALCN (sodium leak channel, non-selective)
- SELENON (selenoprotein N)
- RBM28 (RNA binding motif protein 28)
- GLB1 (galactosidase beta 1)
- COMP (cartilage oligomeric matrix protein)
- GALNS (galactosamine (N-acetyl)-6-sulfatase)
- HRAS (HRas proto-oncogene, GTPase)
- TPM2 (tropomyosin 2)
- MYH3 (myosin heavy chain 3)
- SLC26A2 (solute carrier family 26 member 2)
- KLHL7 (kelch like family member 7)
